microRNA: mmu-miR-26a-1-3p
Species: Mus musculus
Database: DIANA-TarBase v9

Targets supported by HITS-CLIP (2):
- Bcor (BCL6 interacting corepressor)
- B230219D22Rik (RIKEN cDNA B230219D22 gene)
